double-stranded DNA exodeoxyribonuclease activity (GO:0008309)
Homo sapiens, miEAA, GO Annotations indirect mature

microRNAs (92):
hsa-let-7b-5p hsa-miR-100-5p hsa-miR-1197 hsa-miR-1200 hsa-miR-1226-5p hsa-miR-1229-3p hsa-miR-1245a hsa-miR-1253 hsa-miR-128-3p hsa-miR-1293 hsa-miR-135a-3p hsa-miR-140-5p hsa-miR-17-5p hsa-miR-183-5p hsa-miR-185-5p hsa-miR-1914-3p hsa-miR-1915-3p hsa-miR-192-5p hsa-miR-193b-3p hsa-miR-2114-3p hsa-miR-215-5p hsa-miR-216a-3p hsa-miR-24-3p hsa-miR-27a-3p hsa-miR-27a-5p
hsa-miR-27b-3p hsa-miR-2909 hsa-miR-3074-5p hsa-miR-3155a hsa-miR-3155b hsa-miR-3184-5p hsa-miR-324-3p hsa-miR-331-5p hsa-miR-34a-5p hsa-miR-3609 hsa-miR-3681-3p hsa-miR-378a-5p hsa-miR-3973 hsa-miR-423-5p hsa-miR-4251 hsa-miR-4278 hsa-miR-4293 hsa-miR-4324 hsa-miR-4483 hsa-miR-4651 hsa-miR-4678 hsa-miR-4726-3p hsa-miR-4795-5p hsa-miR-484 hsa-miR-5087
hsa-miR-5194 hsa-miR-520g-3p hsa-miR-520h hsa-miR-544b hsa-miR-548ah-5p hsa-miR-548av-3p hsa-miR-548av-5p hsa-miR-548g-3p hsa-miR-548k hsa-miR-548n hsa-miR-597-5p hsa-miR-608 hsa-miR-610 hsa-miR-6124 hsa-miR-628-5p hsa-miR-651-3p hsa-miR-6719-3p hsa-miR-6734-5p hsa-miR-6738-5p hsa-miR-6764-5p hsa-miR-6770-5p hsa-miR-6782-5p hsa-miR-6789-5p hsa-miR-6800-3p hsa-miR-6805-5p
hsa-miR-6807-5p hsa-miR-6823-3p hsa-miR-6824-5p hsa-miR-6834-5p hsa-miR-6840-3p hsa-miR-6846-5p hsa-miR-6848-5p hsa-miR-6890-3p hsa-miR-7152-5p hsa-miR-7977 hsa-miR-8054 hsa-miR-8055 hsa-miR-8062 hsa-miR-8079 hsa-miR-885-5p hsa-miR-935 hsa-miR-99a-5p
